# Adaptor protein complex 2 (AP2)

Organism: Drosophila melanogaster
Source: FlyBase gene groups

Members (4):
- AP-1-2beta (Adaptor Protein complex 1/2, beta subunit)
- AP-2mu (Adaptor Protein complex 2, mu subunit)
- AP-2alpha (Adaptor Protein complex 2, alpha subunit)
- AP-2sigma (Adaptor Protein complex 2, sigma subunit)

Identifier: FBgg0000161
Parent terms: subgroup of Adaptor protein complexes (AP)
